PMC4060771-170289.f1.pdf-274-XBP1 XBP1
Homo sapiens, Enrichr library Rummagene transcription factors

Study: PMC4060771
Set type: gene sets mined from supplementary tables of open-access papers
Resource: https://rummagene.com/

Genes (50):
- AACS (acetoacetyl-CoA synthetase)
- AADAT (aminoadipate aminotransferase)
- ADPRHL1 (ADP-ribosylhydrolase like 1)
- ADSS1 (adenylosuccinate synthase 1)
- ARHGEF10 (Rho guanine nucleotide exchange factor 10)
- ATOSA (atos homolog A)
- CD33 (CD33 molecule)
- CDKN1C (cyclin dependent kinase inhibitor 1C)
- COL1A1 (collagen type I alpha 1 chain)
- DMXL2 (Dmx like 2)
- DPY19L1 (dpy-19 like C-mannosyltransferase 1)
- DST (dystonin)
- ELL3 (elongation factor for RNA polymerase II 3)
- EMP2 (epithelial membrane protein 2)
- EPM2A (EPM2A glucan phosphatase, laforin)
- FSCN1 (fascin actin-bundling protein 1)
- GALNT18 (polypeptide N-acetylgalactosaminyltransferase 18)
- GPRIN1 (G protein regulated inducer of neurite outgrowth 1)
- HLA-DMA (major histocompatibility complex, class II, DM alpha)
- INSIG2 (insulin induced gene 2)
- KCNH2 (potassium voltage-gated channel subfamily H member 2)
- L3MBTL3 (L3MBTL histone methyl-lysine binding protein 3)
- LMO2 (LIM domain only 2)
- MAPK12 (mitogen-activated protein kinase 12)
- MSANTD3-TMEFF1 (MSANTD3-TMEFF1 readthrough)
- NIBAN2 (niban apoptosis regulator 2)
- OSBPL2 (oxysterol binding protein like 2)
- PCOLCE2 (procollagen C-endopeptidase enhancer 2)
- PIK3R1 (phosphoinositide-3-kinase regulatory subunit 1)
- QSOX1 (quiescin sulfhydryl oxidase 1)
- RAB11FIP4 (RAB11 family interacting protein 4)
- RAPH1 (Ras association (RalGDS/AF-6) and pleckstrin homology domains 1)
- RASAL1 (RAS protein activator like 1)
- RCOR2 (REST corepressor 2)
- SDC3 (syndecan 3)
- SERPINB1 (serpin family B member 1)
- SIGLEC6 (sialic acid binding Ig like lectin 6)
- SLC26A6 (solute carrier family 26 member 6)
- SLC44A1 (solute carrier family 44 member 1)
- SLC4A11 (solute carrier family 4 member 11)
- SMARCA1 (SNF2 related chromatin remodeling ATPase 1)
- SMTN (smoothelin)
- TERF2 (telomeric repeat binding factor 2)
- TMEFF1 (transmembrane protein with EGF like and two follistatin like domains 1)
- TMEM63A (transmembrane protein 63A)
- TRMT11 (tRNA methyltransferase 11)
- TUBB3 (tubulin beta 3 class III)
- WASF1 (WASP family member 1)
- ZFAND4 (zinc finger AN1-type containing 4)
- ZNF280C (zinc finger protein 280C)
